Organism: Mus musculus
Source: MSigDB 2026.2.Mm, Mammalian Phenotype Ontology

Members (34):
- Abi1 (abl interactor 1)
- Ago2 (argonaute RISC catalytic subunit 2)
- Arid3b (AT-rich interaction domain 3B)
- Cdh2 (cadherin 2)
- Cfl1 (cofilin 1, non-muscle)
- Csk (c-src tyrosine kinase)
- Ddx11 (DEAD/H box helicase 11)
- Emg1 (EMG1 N1-specific pseudouridine methyltransferase)
- Enpp2 (ectonucleotide pyrophosphatase/phosphodiesterase 2)
- Ep400 (E1A binding protein p400)
- Gli3 (GLI-Kruppel family member GLI3)
- Hgs (HGF-regulated tyrosine kinase substrate)
- Ift88 (intraflagellar transport 88)
- Itgb1 (integrin beta 1 (fibronectin receptor beta))
- Kif3a (kinesin family member 3A)
- Lats2 (large tumor suppressor 2)
- Map3k7 (mitogen-activated protein kinase kinase kinase 7)
- Mdfi (MyoD family inhibitor)
- Mthfd1 (methylenetetrahydrofolate dehydrogenase (NADP+ dependent), methenyltetrahydrofolate cyclohydrolase, formyltetrahydrofolate synthase)
- Mthfd1l (methylenetetrahydrofolate dehydrogenase (NADP+ dependent) 1-like)
- Nog (noggin)
- Pdgfra (platelet derived growth factor receptor, alpha polypeptide)
- Phactr4 (phosphatase and actin regulator 4)
- Pten (phosphatase and tensin homolog)
- Qki (quaking, KH domain containing RNA binding)
- Rapgef2 (Rap guanine nucleotide exchange factor (GEF) 2)
- Rpl38 (ribosomal protein L38)
- Shroom3 (shroom family member 3)
- Slc25a19 (solute carrier family 25 (mitochondrial thiamine pyrophosphate carrier), member 19)
- Sowahb (sosondowah ankyrin repeat domain family member B)
- Trp53bp2 (transformation related protein 53 binding protein 2)
- Vcl (vinculin)
- Wasl (WASP like actin nucleation promoting factor)
- Xbp1 (X-box binding protein 1)

Gene set: MP_WAVY_NEURAL_TUBE
undulations in the embryonic neural tube
Exact source: MP:0000930
